GO term: L-ornithine biosynthetic process
Species: Dictyostelium discoideum
Database: Gene Ontology annotations
Description: The chemical reactions and pathways resulting in the formation of ornithine, an amino acid only rarely found in proteins, but which is important in living organisms as an intermediate in the reactions of the urea cycle and in arginine biosynthesis.
Identifier: GO:0006592
Synonyms: ornithine anabolism; ornithine biosynthesis; ornithine formation; ornithine synthesis
Parent terms: is a ornithine metabolic process; is a amino acid biosynthetic process; is a non-proteinogenic amino acid biosynthetic process
Aspect: biological process
Evidence codes: IBA biological aspect of ancestor; ISS sequence or structural similarity

Genes annotated directly (2):
- argE (acetylornithine deacetylase): involved in, IBA
- argJ (N-acetylglutamate synthetase): acts upstream of or within, ISS | involved in, IBA
